GAD Gene-Disease Associations
Organism: Homo sapiens
Source: Harmonizome
Gene-disease associations curated from genetic association studies

dermatitis, allergic contact: FLG, NAT2
pregnancy complications; prenatal exposure delayed effects; serotonin syndrome: COMT, MAOA
  disease cluster belonging to disease group reproduction (Genetic Association Database)
dermatitis, contact;: HLA-DMA, HLA-DMB
asthma; folate; hyperhomocystinemia: ALOX5, MTHFR
  disease cluster belonging to disease group immune (Genetic Association Database)
ossification of posterior longitudinal ligament: BMP2, BMP4, VDR
parkinson's disease; dementia: SNCA
  disease cluster belonging to disease group neurological (Genetic Association Database)
7-ethyl-10-hydroxycamptothecin (sn-38) glucuronidation: UGT1A1, UGT1A9
  disease cluster belonging to disease group metabolic (Genetic Association Database)
hepatitis c; liver cirrhosis: HABP2, HFE, MBL2
  disease cluster belonging to disease group infection (Genetic Association Database)
posterior urethral valves: ACE
  disease cluster belonging to disease group developmental (Genetic Association Database)
hip fractures; osteoporosis, postmenopausal: IL1A, IL6, PTH, VDR
  disease cluster belonging to disease group metabolic (Genetic Association Database)
dermatitis, occupational;: NAT1, NAT2
cytokine release: ABCB1
  disease cluster belonging to disease group immune (Genetic Association Database)
acidosis, lactic: IL10
chiari type i malformation and syringomyelia: FGFR2
  disease cluster belonging to disease group other (Genetic Association Database)
macular corneal dystrophy.: CHST6
  A corneal dystrophy that is characterized by corneal haze, bilateral loss of vision, eventually necessitating corneal transplantation resulting from progressive punctate opacities in the cornea. (Human Disease Ontology, DOID_2565)
asthma; dermatitis and eczema: IL13, SCGB1A1
  disease cluster belonging to disease group immune (Genetic Association Database)
hypertension; glucose: CAPN10
  disease cluster belonging to disease group cardiovascular (Genetic Association Database)
hyper-ige syndrome and severe eczema. atopy: IL4R
  disease cluster belonging to disease group immune (Genetic Association Database)
neovascularization, pathologic; polycythemia vera; thrombocythemia, essential; thrombocythemia, hemorrhagic: JAK2
  disease cluster belonging to disease group unknown (Genetic Association Database)
fragile x associated tremor/ataxia syndrome: FMR1
  A neurodegenerative disease that is characterized by adult-onset progressive intention tremor and gait ataxia, has_material_basis_in expanded trinucleotide repeat of the FMR1 gene that results_in a toxic gain of function of FMR1 RNA. (Human Disease Ontology, DOID_0050879)
atherosclerosis, coronary; hypercholesterolemia: PON1, PON2
  disease cluster belonging to disease group cardiovascular (Genetic Association Database)
asthma; myocardial infarction: IL33R, IL33, MYB, SH2B3, WDR36
  disease cluster belonging to disease group immune (Genetic Association Database)
psychiatric diseases: CNTF
  disease cluster belonging to disease group psych (Genetic Association Database)
agammaglobulinemia: BTK, TNFRSF13B
  A B cell deficiency that is caused by a reduction in all types of gamma globulins. (Human Disease Ontology, DOID_2583)
hiv; atherosclerosis, generalized: CCL2, CCR2
  disease cluster belonging to disease group infection (Genetic Association Database)
hypertension, cirrhotic portal: EDN1, NOS3
  disease cluster belonging to disease group cardiovascular (Genetic Association Database)
dyspepsia: CD14, GNB3, HTR2A, HTR3A, IL1B, SLC6A4
brachial artery: STN1
  disease cluster belonging to disease group cardiovascular (Genetic Association Database)
plasminogen activator: SERPINE1
  disease cluster belonging to disease group metabolic (Genetic Association Database)
angina pectoris; angina, unstable; myocardial infarction; unstable angina: APOE
  disease cluster belonging to disease group cardiovascular (Genetic Association Database)
